Spleen_CT1_Transitional Immature B Cell
Homo sapiens, Harmonizome dataset HuBMAP ASCT+B Annotations

Link: http://purl.obolibrary.org/obo/CL_0000818
Set type: cell type
Association: gene-cell type associations from curated genetic association studies
Measurement: association by various assays and literature curation

Genes (16):
VCAM1 CXCR4 FCER2 IL4R FCGR2C MS4A1 CR2 ICAM1 CXCL13 TCL1A CR1 NGFR KRT20 APLP2 CD19 PLPP5
